DNA replication origin binding
Schizosaccharomyces pombe, Gene Ontology annotations

Binding to a DNA replication origin, a unique DNA sequence of a replicon at which DNA replication is initiated and proceeds bidirectionally or unidirectionally.

Identifier: GO:0003688
Parent terms: is a sequence-specific double-stranded DNA binding
Aspect: molecular function
Evidence codes: IBA biological aspect of ancestor; IDA direct assay; IEA electronic annotation; ISO sequence orthology; NAS non-traceable author statement

Genes annotated directly (11):
- mcm5 (MCM DNA helicase complex subunit Mcm5): enables, IEA
- pol1 (DNA-directed DNA polymerase alpha catalytic subunit POL1): enables, IDA PMID:19109429; IBA
- orc3 (origin recognition complex subunit Orp3): contributes to, IDA PMID:11850415 | enables, IDA PMID:11850415
- orc6 (origin recognition complex subunit Orc6): contributes to, IDA PMID:11850415 | enables, IDA PMID:11850415
- orc2 (origin recognition complex subunit Orc2): contributes to, IDA PMID:11850415 | enables, IDA PMID:11850415
- mcm2 (MCM DNA helicase complex subunit Mcm2): enables, ISO
- orc4 (origin recognition complex subunit Orc4): enables, IDA PMID:10077566; IDA PMID:11689699; IDA PMID:11717425; IDA PMID:11850415; 3 more
- orc5 (origin recognition complex subunit Orc5): contributes to, IDA PMID:11850415 | enables, IDA PMID:11850415
- orc1 (origin recognition complex subunit Orc1): contributes to, IDA PMID:11850415 | enables, IDA PMID:11850415; IEA
- abp2 (ARS-binding protein Abp2): enables, IDA PMID:9488484; IBA
- mcm3 (MCM DNA helicase complex subunit Mcm3): enables, ISO

Genes annotated directly: enables, IBA (4):
- cdc18 (MCM loader)
- cdc23 (MCM-associated protein Mcm10)
- cdc45 (DNA replication pre-initiation complex subunit Cdc45)
- drc1 (DNA replication preinitiation complex assembly protein)

Complexes and other annotated entities (2):
- MCM complex: enables, NAS PMID:10770926
- Nuclear origin recognition complex: enables, IDA PMID:11850415
